Organism: Homo sapiens
Source: miEAA, miRBase Seed family mature

microRNAs (1):
- hsa-miR-4522

microRNA set: GACUCUG
